ANKRD53 (Homo sapiens): relations recorded in curated interaction databases

ANKRD53 interacts with BCL6 (IntAct/BioGRID) [PMID 32296183]; EIF4B (BioGRID) [PMID 29228324]; GLYCTK (IntAct/BioGRID) [PMID 32296183]; LZTR1 (IntAct/BioGRID) [PMID 20211142].